Organism: Mus musculus
Source: miEAA, miRTarBase mature

microRNAs (36):
mmu-miR-149-5p mmu-miR-3064-5p mmu-miR-3085-3p mmu-miR-466b-3p mmu-miR-1b-5p mmu-miR-466d-3p mmu-miR-669k-3p mmu-miR-335-5p mmu-miR-466m-3p mmu-miR-466p-3p mmu-miR-3471 mmu-miR-743b-3p mmu-miR-466o-3p mmu-miR-10b-5p mmu-miR-466q mmu-miR-466e-3p mmu-miR-466a-3p mmu-miR-290a-5p mmu-miR-669h-3p mmu-miR-467g mmu-miR-129-1-3p mmu-miR-297b-3p mmu-miR-129-2-3p mmu-miR-505-5p mmu-miR-677-5p
mmu-miR-10a-5p mmu-miR-339-5p mmu-miR-3470b mmu-miR-1896 mmu-miR-3105-3p mmu-miR-3087-3p mmu-miR-743a-3p mmu-miR-568 mmu-miR-709 mmu-miR-466c-3p mmu-miR-292a-5p

microRNA set: Iws1
